ubiquitin-protein transferase activity
Sus scrofa, Gene Ontology annotations

Catalysis of the transfer of ubiquitin from one protein to another via the reaction X-Ub + Y = Y-Ub + X, where both X-Ub and Y-Ub are covalent linkages.

Identifier: GO:0004842
Parent terms: is a ubiquitin-like protein transferase activity
Child terms with annotated genes: ubiquitin protein ligase activity (340); ubiquitin conjugating enzyme activity (36)
Aspect: molecular function
Evidence codes: IBA biological aspect of ancestor; IEA electronic annotation; ISS sequence or structural similarity

Genes annotated directly (7):
- RAG1 (recombination activating 1): enables, IEA; ISS
- RBX1 (ring-box 1): contributes to, IEA | enables, IEA
- RMND5B (required for meiotic nuclear division 5 homolog B): contributes to, IBA | enables, IEA
- RNF20 (ring finger protein 20): contributes to, IEA | enables, IEA
- RNF40 (ring finger protein 40): contributes to, IEA | enables, IEA
- TRAF6 (TNF receptor associated factor 6): enables, IEA; ISS
- UBE2D3 (ubiquitin conjugating enzyme E2 D3): enables, IEA; ISS

Genes annotated directly: enables, IEA (159):
TRAF7, HERC6, RNF168, FBXW11, RFWD3, UBE3A, UBE3B, XIAP, CBL, BIRC2, TRIM23, PJA2, RNF146, DTX3L, SHPRH, HERC5, TRIM28, UBOX5, SMURF1, MUL1, RNF41, RNF123, ARIH2, FANCL, NSMCE2,
UBR1, UBE2G2, TRIM2, RLIM, RNF144B, HECW2, RMND5A, WDSUB1, NEDD4, ANAPC11, RNF19A, CNOT4, RNF167, TRIM71, ZNRF3, TRIP12, UHRF2, TRIM17, RNF14, UBE3C, HECTD2, TRIM69, HECTD1, PRPF19, RNF144A,
RNF6, MIB2, UBE2E2, LIMK2, RNF13, UBE2R2, MALT1, RNF115, MDM2, HERC4, TRAIP, NEURL1, HECTD4, TOPORS, WWP1, UBE2O, ZFP91, UHRF1, RNF152, FBXO11, MIB1, WWP2, MAEA, AMFR, TRIM47,
BRAP, RC3H1, PRKN, UBE2W, TRIM68, A0A287ARH4, TRIM65, MYLIP, RNF157, RNF220, RNF181, TRIM13, A0A4X1USS0, LOC100622590, MCPH1, TRIM32, RNF217, RBBP6, SMURF2, CDC34, ZSWIM2, RNF8, SIAH2, UBE2H, RNF151,
AREL1, UBE2E1, UBE2D4, TRIM24, G2E3, RNF19B, HERC1, RNF208, UBE2E3, RNF31, KLHL20, HACE1, RNF5, STUB1, PDZRN3, UBE2A, MARCHF6, TRIM27, RNF43, UBE2Q2, TRIM21, LOC102165807, TRIM62, CBLC, BIRC6,
RNF25, UBE2M, RBCK1, UBR3, RNF139, HUWE1, UBE4B, UBE2T, PELI1, ARIH1, TRIM3, TRIM11, RNF125, CBLB, UBE2K, TBC1D9B, LTN1, SIAH1, NEDD4L, RNF187, TRIM33, UBE2Q1, A0A286ZL75, LRSAM1, PPIL2,
FBXO4, UBE4A, ANKIB1, HERC2, I3LFU3, HERC3, HECW1, MGRN1, UBR5

Genes annotated directly: enables, IBA (9):
- A0A287BM93
- A0A287BQB1
- A0A8D0NER3
- LNX2 (ligand of numb-protein X 2)
- MARCHF2 (membrane associated ring-CH-type finger 2)
- MARCHF3 (membrane associated ring-CH-type finger 3)
- NSMCE1 (NSE1 homolog, SMC5-SMC6 complex component)
- RNF169 (ring finger protein 169)
- RNF214 (ring finger protein 214)

Genes annotated directly: enables, IEA; IBA (9):
- MARCHF4 (membrane associated ring-CH-type finger 4)
- RNF103 (ring finger protein 103)
- BRCA1 (BRCA1 DNA repair associated)
- MARCHF9 (membrane associated ring-CH-type finger 9)
- MARCHF11 (membrane associated ring-CH-type finger 11)
- OBI1 (ORC ubiquitin ligase 1)
- HECTD3 (HECT domain E3 ubiquitin protein ligase 3)
- TRAF2 (TNF receptor associated factor 2)
- RSPRY1 (ring finger and SPRY domain containing 1)

Genes annotated directly: enables, IBA; IEA (8):
- LNX1 (ligand of numb-protein X 1)
- CHFR (checkpoint with forkhead and ring finger domains)
- TTC3 (tetratricopeptide repeat domain 3)
- DZIP3 (DAZ interacting zinc finger protein 3)
- TNFAIP3 (TNF alpha induced protein 3)
- RNF182 (ring finger protein 182)
- RNF135 (ring finger protein 135)
- RNF141 (ring finger protein 141)

Genes annotated directly: contributes to, IEA (10):
A0A8W4FHE4 BARD1 CUL3 DDB2 DTL FBXL3 KLHL42 KLHL9 UBE2C UBE2S

Further genes annotated to more specific terms (198):
RNF4, UBE2J1, ANAPC10, DCST1, TRIM10, SYVN1, RNFT2, A0A5G2R376, A0A5G2QVZ7, MARCHF5, RNF227, ZNRF4, MYCBP2, LOC106504368, RNF39, RNF44, RNF170, JADE2, MARCHF10, NFX1, UBE2Z, TRIM41, TRIM40, SH3RF3, ARK2N,
RNF126, RNF223, A0A8W4FRB3, MARCHF8, RAD18, NEURL3, PPP1R11, A0A287BH83, I3L8Y1, RNF228, NEURL2, ASB1, HDAC6, PHF7, RING1, VPS18, MARCHF7, TRIM15, LOC100739840, TRIM59, ASB12, MID2, A0A5G2QLC1, FBXO30, AKTIP,
UBR7, ASB2, SH3RF2, RNF180, TRIM56, TMEM129, RNF166, TRIM45, TRIM36, UBR2, ARMC5, TRIM34, TRIM39, CDC42, DTX2, HLTF, ARK2C, TRIM44, MEX3C, RNF2, A0A4X1W2Y5, F1S6C0, RNF138, ANKFY1, TRIM72,
A0A286ZPA7, RNF112, TRIML1, A0A286ZW56, RFFL, PEX2, RNFT1, LOC100154127, TRIM26, RNF183, PEX10, MID1, LOC100737304, ZNF598, A0A8W4FNY7, TRIM50, A0A8D1I9E9, A0A5G2QYW9, TRAF3IP2, DTX1, UBE2B, FBXO44, TRIM52, RNF11, TRIM7,
PELI3, A0A287AB25, UBE2L6, UBE3D, DTX3, RNF7, UBE2D2, KCMF1, A0A5G2QG31, BTRC, SH3RF1, TRIM9, C14H10orf90, TRIM25, IRF2BPL, RNF149, PELI2, NAALAD2, RNF150, PJA1, RNF145, COP1, TRAF4, RAD54L2, A0A8W4FF37,
WSB1, TRIM55, MARCHF1, LOC100512544, A0A287ARH9, TRIM6, RC3H2, A0A5G2QHU7, RNF215, FBXO40, UBE2L3, MKRN3, RNF216, DTX4, TRIM38, UBE2J2, NEURL1B, TRIM63, RNF111, TRIM4, F1STP5, F1RI37, RNF114, LOC102158088, LOC100517524,
FBXO17, MKRN1, PIAS4, ZNRF2, BFAR, RNF122, ZNFX1, CBLL1, UBR4, NCCRP1, GID4, SIAH3, LONRF2, RNF34, UBE2N, UBE2D1, MKRN2, NOSIP, A0A5G2R0J5, TRIM8, UBE2QL1, BSPRY, RNF121, RFPL4B, E4F1,
LOC100519606, TRIM35, TRAF5, WDR24, A0A5G2QZ51, LONRF3, RNF26, A0A5G2RAY6, RNF10, CCNB1IP1, LOC106508184, TRIM31, TRIM58, TRIML2, LONRF1, LOC733579, MSL2, SHARPIN, NEURL4, TRIM37, TRIM66, RNF38, TRAF3
